Organism: Drosophila melanogaster
Source: FlyBase phenotype annotations (phenotypic class, or the anatomical structure affected)

Genes whose perturbation gives this phenotype (25):
- fand (fandango): fand<k04221> (embryonic stage) PMID:9927461
- Stat92E (Signal-transducer and activator of transcription protein at 92E): Stat92E<06346> PMID:14975725
- woc (without children): woc<rgl> PMID:10993670
- Diap1 (Death-associated inhibitor of apoptosis 1): Diap1<RNAi.hs> (heat sensitive) PMID:15150408
- hop (hopscotch): hop<2> PMID:14975725
- drm (drumstick): drm<1> (embryonic stage) PMID:9927461
- br (broad): br<6> (embryonic stage) PMID:28305846; br<2Bc-2> (prepupal stage) PMID:12297099; br<2Bc-1> (embryonic stage) PMID:28305846; 8 more
- if (inflated): if<B4> (embryonic stage) PMID:9585424
- l(1)air6 (lethal aberrant immune response 6): l(1)air6<1> (embryonic stage) PMID:1907895
- puc (puckered): puc<GS16811> PMID:17915206
- bowl (brother of odd with entrails limited): bowl<3> (embryonic stage) PMID:8670819; bowl<5> (embryonic stage) PMID:8670819; bowl<6> (embryonic stage) PMID:8670819; 3 more
- pn (prune): pn<1> (third instar larval stage) PMID:30881291; pn<Δ> (third instar larval stage) PMID:30881291
- barr (barren): barr<k14014> (embryonic stage) PMID:9927461
- upd1 (unpaired 1): upd1<YC43> PMID:14975725
- wal (walrus): wal<k14036> (embryonic stage) PMID:9927461
- dve (defective proventriculus): dve<01738> (embryonic stage) PMID:9732270; dve<01738> (embryonic stage)
- crb (crumbs): crb<8F105> (embryonic stage) PMID:8155580
- nej (nejire): nej<Q7> (embryonic stage) PMID:9832527; nej<TA57> (embryonic stage) PMID:9832527
- Mmp2 (Matrix metalloproteinase 2): Mmp2<W307stop> (P-stage) PMID:12530966
- Ser (Serrate): Ser<RX106> (embryonic stage) PMID:10101132
- LanA (Laminin A): LanA<6A52> (embryonic stage) PMID:7498774; LanA<3A1> (embryonic stage) PMID:7498774; LanA<4A8> (embryonic stage) PMID:7498774; 1 more
- mys (myospheroid): mys<11> (embryonic stage) PMID:8026331
- Inx2 (Innexin 2): Inx2<G0016> PMID:11956317
- dome (domeless): dome<G0468> PMID:14975725; dome<G0217> PMID:14975725
- fkh (fork head): fkh<6> (embryonic stage) PMID:28305430; fkh<3> (embryonic stage) PMID:28305430; fkh<2> (embryonic stage) PMID:28305430; 1 more

Further genes annotated to more specific terms (1):
Col4a1

Phenotype: embryonic/larval proventriculus
Proventriculus (cardia) of the embryo or larva.
Identifier: FBbt:00001871
Synonyms: embryonic/larval cardia; larval proventriculus
Parent terms: is a proventriculus; part of larval caeca region
Child terms with annotated genes: embryonic/larval peritrophic membrane (1)
